GO term: peptide antigen assembly with MHC class I protein complex
Species: Sus scrofa
Database: Gene Ontology annotations
Description: The binding of a peptide to the antigen binding groove of an MHC class I protein complex. Class I here refers to classical class I molecules.
Identifier: GO:0002502
Parent terms: is a peptide antigen assembly with MHC protein complex; part of MHC class I protein complex assembly; part of antigen processing and presentation of peptide antigen via MHC class I
Aspect: biological process
Evidence codes: IBA biological aspect of ancestor; IEA electronic annotation

Genes annotated directly (3):
- CD27 (CD27 molecule): involved in, IBA; IEA
- PDIA3 (protein disulfide isomerase family A member 3): involved in, IEA
- CALR (calreticulin): involved in, IEA
